cortical endoplasmic reticulum lumen
Schizosaccharomyces pombe, Gene Ontology annotations

The volume enclosed by the membranes of the cortical endoplasmic reticulum.

Identifier: GO:0099021
Parent terms: is a endoplasmic reticulum lumen; part of cortical endoplasmic reticulum
Aspect: cellular component
Evidence codes: IDA direct assay

Genes annotated directly (1):
- bip1 (ER heat shock protein BiP): is active in, IDA PMID:8227200
